DDX3YP1
Homo sapiens, miEAA, NPInter mature

microRNAs (5):
- hsa-miR-668-3p
- hsa-miR-154-3p
- hsa-miR-376b-3p
- hsa-miR-376a-3p
- hsa-miR-487a-3p
